# MSN2 (stress-responsive transcriptional activator MSN2) (part 2 of 2)

Organism: Saccharomyces cerevisiae
Source: TFLink, small-scale evidence

Targets, continued:
- HBT1 (Hbt1p): array technology/partial DNA sequence identification by hybridization,chromatin immunoprecipitation assay,western blot [Yeastract]; PMID 22461145, 16926161, 24189399, 10722658, 15870279, 30256697 and 4 more
- RPA135 (DNA-directed RNA polymerase I core subunit RPA135): array technology/partial DNA sequence identification by hybridization,chromatin immunoprecipitation array,reverse transcription pcr [Yeastract]; PMID 25421713, 30256697, 22354995, 24170807, 18753408, 15870279 and 1 more
- HXT5 (hexose transporter HXT5): array technology/partial DNA sequence identification by hybridization,chromatin immunoprecipitation array,chromatin immunoprecipitation assay,northern blot [Yeastract]; PMID 24598258, 16926161, 15647283, 28949295, 30256697, 16880382 and 6 more
- NTH1 (alpha,alpha-trehalase NTH1): array technology/partial DNA sequence identification by hybridization,northern blot,tag visualisation by enzyme assay [Yeastract]; PMID 16926161, 19734328, 16880382, 15300954, 10652100, 21749328 and 5 more
- GLO1 (lactoylglutathione lyase GLO1): array technology/partial DNA sequence identification by hybridization,chromatin immunoprecipitation array,enzymatic study,northern blot,tag visualisation by enzyme assay [Yeastract]; PMID 10722658, 20121702, 30256697, 9446611, 16880382, 15300954 and 5 more
- SIP18 (Sip18p): array technology/partial DNA sequence identification by hybridization,fluorescence-activated cell sorting [Yeastract]; PMID 16926161, 24189399, 10722658, 30256697, 16880382, 24210615 and 3 more
- UBI4 (ubiquitin): array technology/partial DNA sequence identification by hybridization,chromatin immunoprecipitation array,chromatin immunoprecipitation assay,northern blot,quantitative reverse transcription pcr [Yeastract]; PMID 16926161, 15870279, 22354995, 10048026, 24170807, 27432887 and 3 more
- MDH1 (malate dehydrogenase MDH1): array technology/partial DNA sequence identification by hybridization,chromatin immunoprecipitation array,chromatin immunoprecipitation assay,experimental interaction detection [Yeastract]; PMID 10411744, 15343339, 22354995, 24170807, 18753408, 28949295
- LEU2 (3-isopropylmalate dehydrogenase): array technology/partial DNA sequence identification by hybridization,chromatin immunoprecipitation assay,northern blot [Yeastract]; PMID 8641288, 30256697, 24170807, 16710843, 28949295
- HSP78 (chaperone ATPase HSP78): array technology/partial DNA sequence identification by hybridization,chromatin immunoprecipitation array,chromatin immunoprecipitation assay,electrophoretic mobility-based method [Yeastract]; PMID 16926161, 12100562, 15343339, 22354995, 11179418, 21749328 and 3 more
- CIN5 (Cin5p): array technology/partial DNA sequence identification by hybridization,chromatin immunoprecipitation array,northern blot [Yeastract]; PMID 24598258, 19487574, 15565582, 30256697, 16880382, 14680476 and 1 more
- OLA1 (Obg-like ATPase): chromatin immunoprecipitation array,electrophoretic mobility-based method [Yeastract]; PMID 22354995, 12100562, 24170807
- SSA4 (Hsp70 family chaperone SSA4): array technology/partial DNA sequence identification by hybridization,chromatin immunoprecipitation array,experimental interaction detection,fluorescence-activated cell sorting,northern blot,reverse transcription pcr [Yeastract]; PMID 16926161, 9495741, 30256697, 21131516, 16880382, 22354995 and 7 more
- GRE1 (Gre1p): array technology/partial DNA sequence identification by hybridization,chromatin immunoprecipitation assay,northern blot [Yeastract]; PMID 16926161, 10722658, 15870279, 30256697, 16880382, 23435728 and 4 more
- AGP1 (amino acid transporter AGP1): array technology/partial DNA sequence identification by hybridization,chromatin immunoprecipitation array,chromatin immunoprecipitation assay,tag visualisation by enzyme assay [Yeastract]; PMID 24598258, 19487574, 20385592, 22354995, 24170807, 10590462 and 1 more
- POT1 (acetyl-CoA C-acyltransferase): array technology/partial DNA sequence identification by hybridization,chromatin immunoprecipitation assay,quantitative reverse transcription pcr [Yeastract]; PMID 30256697, 28924051, 15300954, 24170807, 18931682
- PRX1 (thioredoxin peroxidase PRX1): array technology/partial DNA sequence identification by hybridization,northern blot,tag visualisation by enzyme assay [Yeastract]; PMID 16926161, 19734328, 11827753, 15598536, 30256697, 18931682 and 4 more
- RTN2 (Rtn2p): array technology/partial DNA sequence identification by hybridization,northern blot,reverse transcription pcr [Yeastract]; PMID 24189399, 30256697, 23273919, 21749328, 10641036, 23435728 and 3 more
- GRE2 (methylglyoxal reductase (NADPH-dependent) GRE2): array technology/partial DNA sequence identification by hybridization,northern blot [Yeastract]; PMID 16926161, 11401713, 11102521, 24170807, 19503593, 18931682
- SDH6 (Sdh6p): chromatin immunoprecipitation array,chromatin immunoprecipitation assay,quantitative pcr [GTRD,Yeastract]; PMID 22354995, 27924024, 24170807, 18753408, 28949295
- GSY1 (glycogen (starch) synthase GSY1): array technology/partial DNA sequence identification by hybridization,chromatin immunoprecipitation array,fluorescence-activated cell sorting,reverse transcription pcr,tag visualisation by enzyme assay [Yeastract]; PMID 24598258, 19487574, 19734328, 12697770, 26466562, 18270585 and 6 more
- GLC3 (1,4-alpha-glucan branching enzyme): array technology/partial DNA sequence identification by hybridization,chromatin immunoprecipitation array,northern blot [Yeastract]; PMID 24598258, 16926161, 19734328, 15870279, 15343339, 30256697 and 4 more
- ALD3 (aldehyde dehydrogenase (NAD(+)) ALD3): array technology/partial DNA sequence identification by hybridization,chromatin immunoprecipitation array,chromatin immunoprecipitation assay,fluorescence-activated cell sorting,northern blot,quantitative reverse transcription pcr,reverse transcription pcr,tag visualisation by enzyme assay [Yeastract]; PMID 16926161, 16880382, 22354995, 21749328, 24210615, 19503593 and 14 more
- GTO1 (omega-class glutathione transferase): array technology/partial DNA sequence identification by hybridization,chromatin immunoprecipitation array,northern blot [Yeastract]; PMID 16926161, 22354995, 16936141, 24170807
- PDR15 (ATP-binding cassette multidrug transporter PDR15): array technology/partial DNA sequence identification by hybridization,chromatin immunoprecipitation array,chromatin immunoprecipitation assay,footprinting,western blot [GTRD,Yeastract]; PMID 24598258, 14699125, 16926161, 17881724, 30256697, 22354995 and 5 more
- GAL1 (galactokinase): array technology/partial DNA sequence identification by hybridization,chromatin immunoprecipitation array,chromatin immunoprecipitation assay,experimental interaction detection [Yeastract]; PMID 10411744, 30256697, 16880382, 22354995, 21749328, 24170807 and 1 more
- ALD2 (aldehyde dehydrogenase (NAD(+)) ALD2): array technology/partial DNA sequence identification by hybridization,chromatin immunoprecipitation array,electrophoretic mobility-based method,experimental interaction detection,northern blot,reverse transcription pcr,tag visualisation by enzyme assay [Yeastract]; PMID 16926161, 12100562, 10407263, 10722658, 10411744, 12794936 and 8 more
- YNL194C (uncharacterized protein): array technology/partial DNA sequence identification by hybridization,chromatin immunoprecipitation array,chromatin immunoprecipitation assay,northern blot [Yeastract]; PMID 16926161, 24189399, 30256697, 16880382, 22354995, 10641036 and 3 more
- FMP16 (Fmp16p): array technology/partial DNA sequence identification by hybridization,fluorescence-activated cell sorting [Yeastract]; PMID 16926161, 19734328, 24189399, 30256697, 16880382, 24210615 and 3 more
- TMA10 (Tma10p): array technology/partial DNA sequence identification by hybridization,chromatin immunoprecipitation array,chromatin immunoprecipitation assay,fluorescence-activated cell sorting [Yeastract]; PMID 24598258, 16926161, 19487574, 15300954, 22354995, 24210615 and 3 more
- DAK1 (dihydroxyacetone kinase): array technology/partial DNA sequence identification by hybridization,experimental interaction detection [Yeastract]; PMID 10722658, 10411744, 30256697, 24170807, 18753408, 15870279 and 1 more
- ALD4 (aldehyde dehydrogenase (NADP(+)) ALD4): array technology/partial DNA sequence identification by hybridization,chromatin immunoprecipitation assay,fluorescence-activated cell sorting,northern blot,quantitative reverse transcription pcr [Yeastract]; PMID 24598258, 16926161, 12794936, 30256697, 24210615, 24170807 and 5 more
- CPA2 (carbamoyl-phosphate synthase (glutamine-hydrolyzing) CPA2): array technology/partial DNA sequence identification by hybridization,chromatin immunoprecipitation array,electrophoretic mobility-based method [Yeastract]; PMID 12100562, 30256697, 22354995, 24170807, 19503593, 18753408
- CYC7 (cytochrome c isoform 2): array technology/partial DNA sequence identification by hybridization,fluorescence-activated cell sorting [Yeastract]; PMID 16926161, 10722658, 30256697, 16880382, 24210615, 24170807 and 1 more
- GAC1 (protein phosphatase regulator GAC1): array technology/partial DNA sequence identification by hybridization,chromatin immunoprecipitation array,chromatin immunoprecipitation assay,tag visualisation by enzyme assay [Yeastract]; PMID 24598258, 19487574, 19734328, 28949295, 30256697, 21749328 and 4 more
- GRX6 (glutathione-disulfide reductase GRX6): chromatin immunoprecipitation array,northern blot [Yeastract]; PMID 22354995, 18503006, 24170807
- PEP4 (proteinase A): array technology/partial DNA sequence identification by hybridization,electrophoretic mobility-based method [Yeastract]; PMID 12100562, 24170807, 19503593, 18753408, 18931682
- HSP26 (chaperone protein HSP26): array technology/partial DNA sequence identification by hybridization,chromatin immunoprecipitation assay,experimental interaction detection,fluorescence-activated cell sorting,northern blot,western blot [Yeastract]; PMID 24968058, 16926161, 16880382, 21749328, 24210615, 19503593 and 16 more
- GPX1 (glutathione peroxidase GPX1): array technology/partial DNA sequence identification by hybridization,tag visualisation by enzyme assay,western blot [Yeastract]; PMID 20121702, 16880382, 22659048, 24170807, 15870279, 18931682
- ICY1 (Icy1p): array technology/partial DNA sequence identification by hybridization,chromatin immunoprecipitation array,chromatin immunoprecipitation assay,quantitative pcr [Yeastract]; PMID 24598258, 16880382, 22354995, 24170807, 18753408, 28949295
- PTK1 (putative serine/threonine protein kinase PTK1): array technology/partial DNA sequence identification by hybridization,chromatin immunoprecipitation assay,quantitative reverse transcription pcr [Yeastract]; PMID 30256697, 28924051, 15300954, 24170807, 28949295, 18931682
- MDH2 (malate dehydrogenase MDH2): array technology/partial DNA sequence identification by hybridization,chromatin immunoprecipitation array,chromatin immunoprecipitation assay,tag visualisation by enzyme assay [GTRD,Yeastract]; PMID 22354995, 27924024, 24170807, 10590462, 28949295, 18931682
- TPS2 (trehalose-phosphatase TPS2): array technology/partial DNA sequence identification by hybridization,chromatin immunoprecipitation assay,fluorescence-activated cell sorting,northern blot,quantitative pcr,reverse transcription pcr [Yeastract]; PMID 24598258, 19734328, 15870279, 21131516, 16880382, 18931682 and 9 more
- RAS2 (Ras family GTPase RAS2): array technology/partial DNA sequence identification by hybridization,chromatin immunoprecipitation array,chromatin immunoprecipitation assay,fluorescence-activated cell sorting [Yeastract]; PMID 20385592, 22354995, 24210615, 24170807, 18753408, 28949295
- MBF1 (multiprotein-bridging factor 1): array technology/partial DNA sequence identification by hybridization,chromatin immunoprecipitation assay,northern blot [Yeastract]; PMID 24598258, 24170807, 18495938, 18753408, 28949295
- GUT2 (glycerol-3-phosphate dehydrogenase): array technology/partial DNA sequence identification by hybridization,tag visualisation by enzyme assay [Yeastract]; PMID 30256697, 24170807, 10590462, 18753408, 18931682
- DCS2 (5'-(N(7)-methyl 5'-triphosphoguanosine)-(mRNA) diphosphatase): array technology/partial DNA sequence identification by hybridization,fluorescence-activated cell sorting,tag visualisation by enzyme assay [Yeastract]; PMID 19734328, 24189399, 30256697, 16880382, 21749328, 24210615 and 4 more
- IME1 (transcription factor IME1): chromatin immunoprecipitation array,chromatin immunoprecipitation assay,electrophoretic mobility shift assay [Yeastract]; PMID 9528770, 20739709, 22354995, 24170807, 28949295
- SUC2 (beta-fructofuranosidase SUC2): array technology/partial DNA sequence identification by hybridization,chromatin immunoprecipitation assay,electrophoretic mobility shift assay,reverse transcription pcr [Yeastract]; PMID 14685262, 21749328, 24170807, 28949295, 8321194
- BTN2 (Btn2p): array technology/partial DNA sequence identification by hybridization,chromatin immunoprecipitation array,chromatin immunoprecipitation assay,northern blot [Yeastract]; PMID 24598258, 16926161, 15870279, 15343339, 22354995, 21749328 and 4 more
- TDH1 (glyceraldehyde-3-phosphate dehydrogenase (phosphorylating) TDH1): array technology/partial DNA sequence identification by hybridization,chromatin immunoprecipitation array,chromatin immunoprecipitation assay,fluorescence-activated cell sorting,northern blot,quantitative reverse transcription pcr [Yeastract]; PMID 24598258, 19487574, 18931682, 24210615, 24170807, 18495938 and 5 more
- HSP12 (lipid-binding protein HSP12): array technology/partial DNA sequence identification by hybridization,chromatin immunoprecipitation array,chromatin immunoprecipitation assay,electrophoretic mobility-based method,experimental interaction detection,fluorescence-activated cell sorting,northern blot,quantitative reverse transcription pcr,reverse transcription pcr,tag visualisation by enzyme assay,tag visualisation by fluorescence [Yeastract]; PMID 16926161, 12100562, 28924051, 16880382, 22354995, 24210615 and 25 more
- CDC48 (AAA family ATPase CDC48): chromatin immunoprecipitation array,electrophoretic mobility-based method [Yeastract]; PMID 22354995, 12100562, 24170807
- FPS1 (Fps1p): tag visualisation by enzyme assay [Yeastract]; PMID 10590462, 24170807
- TSA2 (thioredoxin peroxidase TSA2): array technology/partial DNA sequence identification by hybridization,chromatin immunoprecipitation array,electrophoretic mobility-based method,fluorescence-activated cell sorting,reverse transcription pcr,tag visualisation by enzyme assay [Yeastract]; PMID 19734328, 12100562, 15343339, 30256697, 16880382, 11821410 and 9 more
- YNR014W (uncharacterized protein): array technology/partial DNA sequence identification by hybridization,chromatin immunoprecipitation array,chromatin immunoprecipitation assay,fluorescence-activated cell sorting [Yeastract]; PMID 19487574, 30256697, 16880382, 22354995, 24210615, 24170807 and 2 more
- TPK1 (cAMP-dependent protein kinase catalytic subunit TPK1): array technology/partial DNA sequence identification by hybridization,chromatin immunoprecipitation array,tag visualisation by enzyme assay [Yeastract]; PMID 16926161, 24530423, 15343339, 22354995, 21749328, 24170807 and 2 more
- HSP60 (chaperone ATPase HSP60): array technology/partial DNA sequence identification by hybridization,electrophoretic mobility-based method [Yeastract]; PMID 12100562, 15870279, 24170807
- UGP1 (UTP glucose-1-phosphate uridylyltransferase): array technology/partial DNA sequence identification by hybridization,chromatin immunoprecipitation array,electrophoretic mobility-based method,experimental interaction detection,reverse transcription pcr [Yeastract]; PMID 24598258, 12100562, 10411744, 15343339, 26188548, 18931682 and 5 more
- ELO1 (fatty acid elongase ELO1): array technology/partial DNA sequence identification by hybridization,chromatin immunoprecipitation array,quantitative reverse transcription pcr [Yeastract]; PMID 19734328, 16880382, 22354995, 24170807, 30507007
- FOX2 (bifunctional hydroxyacyl-CoA dehydrogenase/enoyl-CoA hydratase FOX2): array technology/partial DNA sequence identification by hybridization,chromatin immunoprecipitation assay,quantitative reverse transcription pcr [Yeastract]; PMID 24170807, 16926161, 28924051, 16880382
- RGD1 (GTPase-activating protein RGD1): tag visualisation by enzyme assay [Yeastract]; PMID 15922872, 24170807
- GLK1 (glucokinase): array technology/partial DNA sequence identification by hybridization,chromatin immunoprecipitation assay,electrophoretic mobility shift assay,electrophoretic mobility-based method,experimental interaction detection,fluorescence-activated cell sorting,tag visualisation by enzyme assay [Yeastract]; PMID 24598258, 16926161, 19734328, 12100562, 10411744, 9495741 and 9 more
- PUP2 (proteasome core particle subunit alpha 5): array technology/partial DNA sequence identification by hybridization,electrophoretic mobility-based method [Yeastract]; PMID 12100562, 20385592, 24170807
- UBA1 (E1 ubiquitin-activating protein UBA1): chromatin immunoprecipitation array,electrophoretic mobility-based method [Yeastract]; PMID 22354995, 12100562, 24170807
- PRE5 (proteasome core particle subunit alpha 6): array technology/partial DNA sequence identification by hybridization,chromatin immunoprecipitation array,chromatin immunoprecipitation assay,electrophoretic mobility-based method [Yeastract]; PMID 12100562, 20385592, 22354995, 24170807, 28949295
- SGS1 (ATP-dependent DNA helicase SGS1): array technology/partial DNA sequence identification by hybridization,chromatin immunoprecipitation array,electrophoretic mobility-based method,experimental interaction detection,fluorescence-activated cell sorting,northern blot,reverse transcription pcr,tag visualisation by enzyme assay [Yeastract]; PMID 24598258, 22451415, 19734328, 12100562, 10411744, 9495741 and 12 more
